clathrin-coated pit (GO:0005905)
Mus musculus, miEAA, GO Annotations indirect mature

microRNAs (82):
mmu-miR-466n-3p, mmu-miR-298-5p, mmu-miR-3090-3p, mmu-miR-24-3p, mmu-miR-297b-3p, mmu-miR-29b-3p, mmu-miR-5110, mmu-miR-93-5p, mmu-miR-106a-5p, mmu-miR-153-3p, mmu-miR-1188-5p, mmu-miR-362-3p, mmu-miR-3089-5p, mmu-miR-546, mmu-miR-7b-5p, mmu-miR-301b-3p, mmu-miR-1958, mmu-miR-26a-5p, mmu-miR-101a-3p, mmu-miR-29a-3p, mmu-miR-466e-3p, mmu-miR-503-5p, mmu-miR-149-5p, mmu-miR-667-3p, mmu-miR-3082-5p,
mmu-miR-29c-3p, mmu-miR-340-5p, mmu-miR-324-3p, mmu-miR-3093-5p, mmu-miR-409-3p, mmu-miR-344d-3p, mmu-miR-669m-3p, mmu-miR-709, mmu-miR-758-3p, mmu-miR-329-3p, mmu-miR-410-3p, mmu-miR-1a-3p, mmu-miR-1194, mmu-miR-327, mmu-miR-181a-5p, mmu-miR-142a-5p, mmu-miR-15a-5p, mmu-miR-466d-3p, mmu-miR-665-3p, mmu-miR-20a-5p, mmu-miR-9-5p, mmu-miR-362-5p, mmu-miR-126a-3p, mmu-miR-1906, mmu-miR-124-3p,
mmu-miR-34b-5p, mmu-miR-467g, mmu-miR-223-3p, mmu-miR-17-5p, mmu-miR-3065-5p, mmu-miR-297a-5p, mmu-miR-3471, mmu-miR-1941-5p, mmu-miR-10b-5p, mmu-miR-3102-3p, mmu-miR-1195, mmu-miR-466a-3p, mmu-miR-1930-5p, mmu-miR-370-3p, mmu-miR-19b-3p, mmu-miR-804, mmu-miR-126a-5p, mmu-miR-706, mmu-miR-876-5p, mmu-miR-5101, mmu-miR-466i-3p, mmu-miR-122-5p, mmu-miR-339-5p, mmu-miR-345-3p, mmu-miR-10a-5p,
mmu-miR-702-3p, mmu-miR-344e-3p, mmu-miR-1224-5p, mmu-miR-3106-5p, mmu-miR-494-3p, mmu-miR-136-5p, mmu-miR-377-3p
